Relations of Homo sapiens TNFRSF25 in curated interaction databases, through Pathway Commons

TNFRSF25 interacts with BAG4 (BioGRID/HPRD) [PMID 9915703]; DAP3 (BioGRID) [PMID 11376335]; DDX39A (BioGRID) [PMID 32393512]; DYRK1A (IntAct) [PMID 35914814]; HNRNPH1 (BioGRID) [PMID 26760575]; KDR (BioGRID) [PMID 28183800]; MAPK1 (BioGRID/HPRD) [PMID 11606045]; PTPN6 (BioGRID) [PMID 28183800]; RIPK1 (BioGRID) [PMID 21421854]; TNFRSF1A (HPRD) [PMID 8934525]; TNFSF12 (HPRD) [PMID 10382740, 11094155]; TNFSF15 (IntAct/DIP/BioGRID/HPRD) [PMID 11911831, 21300286]; TRADD (BioGRID/HPRD) [PMID 8934525, 21421854]; TRAF2 (BioGRID/HPRD) [PMID 8875942, 21421854].